Organism: Mus musculus
Source: Rat Genome Database disease ontology annotations
Evidence codes: IAGP association of genotype and phenotype; ISO sequence orthology

Genes annotated directly (1):
- Anxa11 (annexin A11): IAGP from MouseDO; ISO from OMIM; ISO from ClinVar PMID:16199547

Disease: amyotrophic lateral sclerosis type 23
An amyotrophic lateral sclerosis that has material basis in heterozygous mutation in the ANXA11 gene on chromosome 10q22.
Identifier: DOID:0080225
Synonyms: ALS23; amyotrophic lateral sclerosis 23
Parent terms: is a amyotrophic lateral sclerosis
